Organism: Homo sapiens
Source: Enrichr library DepMap CRISPR GeneDependency CellLines 2023
Set type: genes whose CRISPR knockout reduces the fitness of a cancer cell line
Resource: https://depmap.org/

Genes (333):
ACACA ACTA1 ADAT2 ADAT3 ADSS2 AIFM1 AJM1 AKR1B15 ALG8 AMY2A ANKHD1 ANKRD11 ARHGEF7 ARID5A ARMC10 ARPC2 ASNS ATP23 ATP5MC2 ATP6V0A1 ATXN10 AVPR1A B3GAT3 BBLN BRAP
BRI3 BRK1 BTAF1 C11orf68 C18ORF21 C1D C1orf122 CA5A CAMLG CATSPER1 CCDC22 CCNB1IP1 CDC42EP2 CDC42SE1 CDK6 CENPP CENPX CEP131 CHD8 CHKA CHMP1A CHST8 CIAO2A CIRSR CIT
CKS2 CNEP1R1 CNOT11 CNOT9 COASY COG6 COG7 COIL COMMD3 COMMD4 COMMD5 COMMD6 COMMD8 CPAMD8 CSDE1 CSNK1D CTDNEP1 CUL2 CWC25 CXCL1 CXXC1 DDX1 DICER1 DIPK2B DLST
DNLZ DOLK DPH1 DPH2 DPH6 DRAP1 DSTN DYNC1LI2 EFR3A EGFR EIF3K EIF5B EMC1 EMC4 ENO1 ERBB2 ERBB3 EXOC7 EXT1 EXTL3 FAAP20 FAM222B FCHO2 FDFT1 FLII
FOSL1 FOXO3 GAB1 GATAD2A GCN1 GET1 GET4 GGNBP2 GIT1 GLI1 GLMN GLTP GMNN GNG5 GOLGA8R GRHL2 GSDMA GSDMB GUCA2A H2AC7 HAPLN2 HCRTR1 HEMK2 HIKESHI HNRNPA1
HNRNPF HSPA13 HUS1 IHO1 IKBKG IL9R INHBE INS INTS14 INTS15 KATNB1 KCNJ9 KDM8 KIF14 KIFBP KLF16 KLF5 KLF7 KMT2D KNTC1 KRAS KRT28 KRTAP17-1 LARP4 LCE3A
LEMD2 LIAS LIPE LRRC37A3 LSM12 LST1 LYSMD1 MAEA MAFF MAP1LC3B MBTPS2 MCMBP MED10 MED24 MEIS3 METTL1 MIB1 MICOS10 MIOS MPDU1 MPP2 MRE11 MRPL14 MRPL9 MT1G
MYO1H NACA2 NAF1 NASP NCKAP1 NCOA4 NDE1 NFE2L3 NFKBIE NIPBL NISCH NPB NR2C2AP NSMCE1 NSMCE2 NUP188 NUP58 NUTM2A OR4A5 OR4C46 OR5AS1 OR7G2 ORC3 PABIR1 PAGR1
PAIP1 PARS2 PAXIP1 PDCD6IP PDCL PDZK1IP1 PIK3CA PITRM1 PLEKHM1 PLEKHN1 PMVK PNISR POLR1G PPP6C PRAMEF18 PRDM10 PSENEN PSMG1 PTAR1 PTBP1 PTK2 PTP4A2 PXN PYM1 RAB5C
RAB6A RAB7A RARG RASA4 RBIS RBSN RHBDF1 RHOA RMI2 RNASEH2A RNF40 RPIA RSPH9 RTRAF RXRA RYR1 SAMD4A SAP130 SCNM1 SEPTIN9 SETDB1 SHLD2 SLC11A2 SLC25A19 SLC25A38
SLC2A1 SLC35A2 SLC4A7 SLX9 SMIM3 SMS SMURF1 SNAP29 SNRNP48 SNRPA SOX10 SSC4D SSR2 STAG2 STK40 STRIP1 STX4 STXBP3 SULT1A1 SUZ12 SVBP SYNCRIP TACC3 TAF1D TAF6L
TEAD3 TEFM TGFBRAP1 THAP12 THRSP TIGD3 TIMM17A TKT TLCD3B TMEM52 TMSB10 TNFSF10 TNNT2 TOR2A TPRKB TRAF2 TRAPPC14 TRIM28 TRMT6 TRMT61A TSFM TSR3 TTLL11 UBA5 UBE2H
UFC1 UFM1 UGCG UGP2 UNC50 USP17L10 UTP14A UXS1 VMA21 VPS16 VPS26A VPS35L VPS45 VPS4A VPS4B VPS52 VPS54 VTI1B WDR26 WDR4 WDR48 WDR59 WDR83OS WRAP53 WWTR1
XKR8 XRCC1 YAP1 YEATS2 ZC3H13 ZFAND5 ZNF468 ZNF674

Gene list: CAL-29
